Set: auxiliary
Organism: Homo sapiens
Source: Harmonizome dataset GeneRIF Biological Term Annotations
Set type: biological term
Association: gene-biological term associations from literature-supported statements describing functions of genes
Measurement: association by literature curation

Genes (40):
- ADIPOQ (adiponectin, C1Q and collagen domain containing)
- BACE1 (beta-secretase 1)
- BLM (BLM RecQ like helicase)
- CACNA1B (calcium voltage-gated channel subunit alpha1 B)
- CLCN2 (chloride voltage-gated channel 2)
- CLDN3 (claudin 3)
- CLDN7 (claudin 7)
- EIF4E (eukaryotic translation initiation factor 4E)
- EIF4EBP1 (eukaryotic translation initiation factor 4E binding protein 1)
- EIF4EBP2 (eukaryotic translation initiation factor 4E binding protein 2)
- ENG (endoglin)
- EXT1 (exostosin glycosyltransferase 1)
- EXT2 (exostosin glycosyltransferase 2)
- GRN (granulin precursor)
- HEY1 (hes related family bHLH transcription factor with YRPW motif 1)
- HMGB1 (high mobility group box 1)
- IGHD (immunoglobulin heavy constant delta)
- KCNE1 (potassium voltage-gated channel subfamily E regulatory subunit 1)
- KCNE2 (potassium voltage-gated channel subfamily E regulatory subunit 2)
- KCNMA1 (potassium calcium-activated channel subfamily M alpha 1)
- KCNMB1 (potassium calcium-activated channel subfamily M regulatory beta subunit 1)
- KCNQ1 (potassium voltage-gated channel subfamily Q member 1)
- KHDRBS1 (KH RNA binding domain containing, signal transduction associated 1)
- LRRC26 (leucine rich repeat containing 26)
- MIR155 (microRNA 155)
- NAA20 (N-alpha-acetyltransferase 20, NatB catalytic subunit)
- NAA25 (N-alpha-acetyltransferase 25, NatB auxiliary subunit)
- NAA35 (N-alpha-acetyltransferase 35, NatC auxiliary subunit)
- NCOA2 (nuclear receptor coactivator 2)
- PACSIN3 (protein kinase C and casein kinase substrate in neurons 3)
- PCNA (proliferating cell nuclear antigen)
- PHAX (phosphorylated adaptor for RNA export)
- RIMS1 (regulating synaptic membrane exocytosis 1)
- SCN5A (sodium voltage-gated channel alpha subunit 5)
- SPP1 (secreted phosphoprotein 1)
- SRF (serum response factor)
- THRA (thyroid hormone receptor alpha)
- THRB (thyroid hormone receptor beta)
- TRPV4 (transient receptor potential cation channel subfamily V member 4)
- U2AF2 (U2 small nuclear RNA auxiliary factor 2)
